PMC3904823-pone.0084611.s009.docx-0-DOX48 On MCF7 - DOWN 186 Edge 4 1
Homo sapiens, Enrichr library Rummagene signatures

Study: PMC3904823
Set type: gene sets mined from supplementary tables of open-access papers
Resource: https://rummagene.com/

Labelled down (168):
MYB, CCN5, TMEM14EP, SLC38A1, HNRNPD, RRM1, H4C2, HNRNPA2B1, TOP2B, H4C16, NONO, NOP53, UGDH, MT2A, SLC38A2, TUBB, EIF3E, TPD52L1, XBP1, TUBA1A, H4C6, NFIC, CENPN, TPM1, STC2,
RAB11A, CCND1, GFRA1, FBL, SRP9, HEATR6, RFC4, TMEM14B, RPS5, WDR54, DYNLT2B, CSE1L, TOMM7, H4C4, GINS2, TMEM109, SLC44A1, TUBA1C, SRSF6, H4C14, H1-5, NET1, CXXC5, GPER1, H4C1,
SSBP1, CCNB2, SMARCA4, PRR15L, TMEM14DP, IGFBP5, RPL22, HNRNPR, HACL2, EPRS1, DDX1, HSP90AA1, H3C13, TMEM14C, SAE1, CCNI, DEK, H4C8, TMEM64, TOP2A, SLC27A3, CDCA5, TFPI, ESD, PRC1,
RPS27A, ATP5PO, MRPL22, AARS1, ATP6V1B1, VMP1, UGCG, PNN, LXN, CD44, MYL6B, H3C14, MT1X, CCDC34, MCM6, CD24, DNMT1, GGCT, H1-3, RPL17, RWDD1, CKLF, RBMX, MRFAP1, COA3,
H4C15, MCM7, VEZF1, EVL, NACA, E2F2, TIMELESS, HSP90AA4P, SF3B3, PMPCB, RPL36A, H4C13, MYO5C, ANP32B, GNL3L, H4C12, FLNB, RAMP3, MCM3, H4C9, GSTO1, PPP1CC, H3C15, LDHA, NSA2,
NOL11, LSM5, H4C3, MRPL24, TBC1D9, ATP5MC2, CAV1, CLIC1, KPNB1, RPL36AL, POLA2, STAT2, PAICS, MRPL3, H4C11, MSH6, CDK4, H4C5, HACD3, SYTL2, TTC3, TUBA1B, RPL4, ACKR3, PCLAF,
ENY2, PSMA4, MRFAP1L1, SPDEF, CASP2, EIF4A2, COPS5, NUP62, TACSTD2, HPRT1, RHOBTB3, MLPH, DPY30, MUC1, SLC7A2, RPS6KB1, TMBIM4, LSM2
